Organism: Drosophila melanogaster
Source: Alliance of Genome Resources disease annotations
Evidence codes: IEA electronic annotation

Associated genes (1):
- rt (rotated abdomen): implicated via orthology, IEA based on POMT1 (Hsa)

Disease: autosomal recessive limb-girdle muscular dystrophy type 2K
An autosomal recessive limb-girdle muscular dystrophy that has material basis in homozygous or compound heterozygous mutation in the gene encoding protein O-mannosyltransferase (POMT1).
Identifier: DOID:0110297
Synonyms: autosomal recessive limb-girdle muscular dystrophy 11; LGMD2K; LGMDR11; limb-girdle muscular dystrophy-dystroglycanopathy, type C1; limb-girdle muscular dystrophy-intellectual disability syndrome; limb-girdle muscular dystrophy, type 2K
Parent terms: is a autosomal recessive limb-girdle muscular dystrophy
